Gene list: gas transport
Species: Homo sapiens
Database: Harmonizome dataset GO Biological Process Annotations 2023
Description: The directed movement of substances that are gaseous in normal living conditions into, out of or within a cell, or between cells, by means of some agent such as a transporter or pore. (Gene Ontology, GO_0015669)
Link: http://amigo.geneontology.org/amigo/term/GO_0015669
Set type: biological process
Association: gene-biological process associations from curated gene annotations
Measurement: association by literature curation

Genes (16):
IPCEF1, AQP6, HBG1, HBE1, HBB, RHAG, HBG2, GTPBP4, CA2, AQP1, AQP5, HBD, HBA1, MB, HBZ, CYGB
